keratinocyte proliferation
Gallus gallus, Gene Ontology annotations

The multiplication or reproduction of keratinocytes, resulting in the expansion of a cell population. Keratinocytes are epidermal cells which synthesize keratin and undergo a characteristic change as they move upward from the basal layers of the epidermis to the cornified (horny) layer of the skin.

Identifier: GO:0043616
Parent terms: is a epithelial cell proliferation
Aspect: biological process
Evidence codes: IEA electronic annotation

Genes annotated directly: involved in, IEA (4):
NFKBIZ, FERMT1, EREG, CFAP100
